facioacoustic ganglion development
Gallus gallus, Gene Ontology annotations

The process whose specific outcome is the progression of an acoustico-facial VII-VIII ganglion complex over time, from its formation to the mature structure.

Identifier: GO:1903375
Synonyms: acoustico-facial VII-VIII ganglion complex development; acousticofacial ganglion development; facio-acoustic ganglion complex VII-VIII development; facio-acoustic ganglion development; facio-acoustic VII-VIII ganglion complex development
Parent terms: is a cranial ganglion development
Aspect: biological process
Evidence codes: IEA electronic annotation

Genes annotated directly (1):
- NRP2 (neuropilin 2): involved in, IEA
